SLX4
Homo sapiens, Harmonizome dataset NURSA Protein-Protein Interactions

SLX4 structure-specific endonuclease subunit. This gene encodes a structure-specific endonuclease subunit. The encoded protein contains a central BTB domain and it forms a multiprotein complex with the ERCC4(XPF)-ERCC1, MUS81-EME1, and SLX1 endonucleases, and also associates with MSH2/MSH3 mismatch repair complex, telomere binding complex TERF2(TRF2)-TERF2IP(RAP1), the protein kinase PLK1 and the uncharacterized protein C20orf94. The multiprotein complex is required for repair of specific types of DNA lesions and is critical for cellular responses to replication fork failure. The encoded protein acts as a docking platform for the assembly of multiple structure-specific endonucleases.[provided by RefSeq, Jan 2011] (NCBI Entrez Gene Database, 84464)

Link: http://www.ncbi.nlm.nih.gov/gene/84464
Set type: interacting protein
Association: protein-protein associations by co-occurrence of proteins in complexes recovered using IP-MS
Measurement: protein complex by immuno-precipitation followed by mass spectrometry

Genes (7):
- ERCC4 (ERCC excision repair 4, endonuclease catalytic subunit)
- PHF3 (PHD finger protein 3)
- NPAT (nuclear protein, coactivator of histone transcription)
- MAGEH1 (MAGE family member H1)
- DDX27 (DEAD-box helicase 27)
- CDT1 (chromatin licensing and DNA replication factor 1)
- PPP2R3B (protein phosphatase 2 regulatory subunit B''beta)
